# Notch receptor processing (GO:0007220)

Organism: Drosophila melanogaster
Source: FlyEnrichr library GO Biological Process GeneRIF
Set type: genes linked to the term through PubMed papers that mention both

Genes (9):
- crb (crumbs)
- Egfr (Epidermal growth factor receptor)
- Icmt (Isoprenylcysteine carboxyl methyltransferase)
- N (Notch)
- Psn (Presenilin)
- Rab7 (Rab7)
- Rab8 (Rab8)
- rho (rhomboid)
- S (Star)
